Set: layer 4 of RSC
Species: Mus musculus
Database: Enrichr library Allen Brain Atlas
Set type: genes expressed above or below the brain average in a brain structure
Resource: http://www.brain-map.org/

Up-regulated or higher (301):
6430548M08Rik Abhd14b Abl1 Abtb1 Acot12 Acsf3 Acta1 Actg2 Adam12 Adam17 Adamts9 Adck5 Agbl1 Aggf1 Agpat2 Alg6 AMELY Ammecr1l Ankrd17 Apbb1 Arfip2 Arhgap26 Arhgap32 Arhgap4 Arl1
Arnt Artn Arx Atp1a1 Atp8b2 Baiap2l2 Bhlhe40 Blnk Bmal1 Bmp3 Bmp8a Bnip3l C10ORF35 Cand2 Ccdc27 Ccdc86 Ccl4 Ccn1 Ccnyl1 Cd1d1 Cd34 Cd6 Cdc25c Cdh20 Cdk2
Cdrt4 Cercam Chd2 Chek1 Chl1 Chmp1a Chmp2a Chmp4c Chst8 Chsy3 Cldn9 Cnn1 Cntn3 Crnkl1 Crx Cryzl1 Cst6 Ctnnb1 Cxadr Cytl1 Ddx19a Ddx25 Ddx42 Dennd5b Dhtkd1
Dkk3 Dlgap4 Dnajb8 Dtwd1 Dtymk Dusp23 Dvl1 E2f8 Efhd2 Eif2ak4 Eif2b4 Elf2 Emp3 Entpd1 Epha5 Ephb6 Ergic1 Esyt3 Eya4 Faf2 Fbln2 Fbrs Fbxl3 Ferd3l Fgf1
Fhip1b Flrt1 Flt3l Fndc3a Gdf7 Gjb3 Glb1l2 Gmip Gmpr2 Gng12 Gosr1 Gpank1 Gpd2 Gpi1 Grm3 Gsc2 Gtf2h4 Gxylt2 Hdhd5 Helb Hes1 Hic1 Hmgcr Hoxa3 Hoxa5
Hoxc10 Hp1bp3 Hrh1 Hsd17b6 Ift54 Igdcc3 Igsf21 Il20rb Insm2 Kdm1a Khdrbs2 Khdrbs3 Klc3 Klf5 Lamc1 Lhx2 Lhx4 LOC102723545 Lrrc19 Lrrc25 Lrrc8b Macrod2 Map3k11 Mapk10 Mcm7
Mdp1 Med1 Meis3 Memo1 Met Mfsd2b Mgrn1 Mical3 Mphosph6 Msh4 Myo9b Naa20 Nagk Ncaph2 Nfix Noazfp Nr3c1 Nr4a1 Nras Nsmce4a Nudcd3 Olfm1 Or2t1 Or6a2 Or6f1
Osbpl10 Osbpl11 Ovch2 P2ry6 Pabpn1l Pacs1 Pak5 Pard6b Parp14 Pcdha12 Pcdha5 Pcna Pdlim1 Per1 Pex12 Phc1 Pik3r1 Pitx2 Pitx3 Pknox2 Pla2g5 Plekhm1 Podnl1 Polr2c Polr3c
Pou2f2 Pou5f2 Ppid Ppp1r17 Ppp4r3b Ppwd1 Prg2 Prkcz Prpf38a Psd3 Rab11fip4 Rab20 Rab26 Ralbp1 Rbfa Rbl1 Rbm14 Rcan1 Rdh10 Rell1 Rgs18 Rgs3 Rims2 Rnf130 Rp9
Rpgrip1 Rph3al Rxfp1 Rxrb Samd7 Sart1 Satb1 Septin5 Sh3bp5l Sh3gl3 Slamf6 Slc1a5 Slc30a7 Slc35a1 Slc35b1 Slc35b3 Slc49a4 Slc4a10 Snai2 Sp4 Spag5 Spib Stmn4 Stub1 Sun1
Syn1 Sytl2 Taf9 Tanc2 Tatdn2 Tbc1d24 Tbx4 Tent2 Terf2ip Tex264 Thbs4 Thra Timm8b Tle3 Tle4 Tmbim4 Tmem236 Tmod4 Tnfaip2 Tnni3k Tnpo3 Top2b Trafd1 Trak2 Trim59
Trpc4ap Tut1 Ubap2 Ubxn2b Ulk3 Uncx Ushbp1 Vps26a Vps37b Vps72 Wbp2 Wdr4 Wdsub1 Wnt9a Xab2 Xkr7 Yju2 Ykt6 Yme1l1 Zbtb33 Zc3h14 Zfp560 Zfp593 Zfp641 Zfp655
ZNF729

Down-regulated or lower (300):
Dtwd2, Mmp15, Tmem67, Fitm1, Adamts13, Meox2, Ube2q2, Panx3, Hephl1, Srd5a3, Enpp4, Tmem176a, Klhl32, Psmg2, Rasip1, Paqr5, Nsun7, Prpsap2, C16ORF72, C20ORF196, Gstcd, C1ORF100, Rlbp1, Kctd9, Tmem53,
Fcamr, Slc35f4, Ebf3, AIM1, Cdca4, Tmc4, Usp50, Pkd2l2, C20ORF141, Abhd4, Tmem106c, Jkamp, Spag6, Rnf7, C14ORF39, Vps50, Olig3, Pde6h, Ric8b, Fig4, Dctd, Tgds, Oc90, Gch1, Wdr55,
Rbbp6, Clec4d, Il4i1, Decr1, Iscu, Eri1, C1ORF74, Tnip3, Cdkal1, Lrrc49, Pappa2, Fgf3, Sycp2, Pals1, Teddm1a, Fabp5, Chpt1, Nos2, Lrrc61, Cep164, Jag1, Trp53i13, Zbtb25, Arpc2, Axin1,
Ppp4c, C15ORF26, Erp27, Snrnp48, Polr2b, Tex261, Pramel13, Ghdc, Acads, Dock11, Mylk, Ppih, Krt13, Adam28, Angptl4, Armcx6, Trip11, Ttll12, Bcs1l, Atp11c, Cyp1b1, Glo1, Trim50, Ms4a7, Cep120,
Mei4, Ppy, Ddx60, Trpm3, Pik3r4, B4galnt2, Actl7b, Rad50, Tcea3, Slc24a4, Armc7, Tmem231, Spata22, Glb1l, Pnp, Ctnnal1, Izumo1r, Lars2, C16ORF52, Chst7, Batf3, Slc30a10, Amacr, Coq7, Angel2,
Styxl1, Vars1, Fermt3, Mylk4, KIAA0040, Zfp82, Veph1, LOC101929327, Col9a2, Cdr2, Liph, Pdgfrl, Reep4, Copb2, Slc4a9, Tmem204, Prss41, Lancl3, Ctps1, Exosc3, Cst8, Tfpi, Nfatc1, Mepce, Tspan7,
Hexim2, Actr5, Entpd2, Vasp, Noto, Chst3, Top3a, Upk3b, Tmem79, Adat1, Zcchc4, Mip, Tmem186, ZNF726, Pld5, Dcstamp, Inpp5a, Riok2, Zfand2b, Zfp30, Sox15, Zfhx3, Cdc50b, Pkp4, Or10a2,
Gdpd4, Pdcd2l, Crebzf, Ccr10, Or2ag1, Ldlr, Mmp7, Itpkb, Mycbpap, Pnpla5, C10ORF11, Ube2v2, Pdc, Pax2, Bet1, Spo11, C20ORF96, Chaf1a, Slc38a1, Acoxl, Vsig8, Dnm2, Ift122, Glyat, Col9a1,
Accs, Prss42, Mettl21a, Dnajc19, Plpp4, Enkur, Ccdc89, Tmf1, Nat1, Pla2g4c, Slc26a5, Metap1, Sigirr, Pcsk4, Fbxo5, Abcg2, Zbtb5, Agrn, Zswim2, Fpgs, Zfand2a, Pdk4, Lrrc8c, Prdm14, Slc35a3,
Usp39, Sft2d2, C8ORF58, Trpm5, Creb3l1, Megf11, Trnt1, Slc5a8, Rbm11, Eml3, Igbp1, Limk1, Calr3, Or52h1, Gkap1, Axl, Fastkd3, Tbc1d10c, Plekhm3, Dtd1, Samhd1, Pla1a, Lrat, Nek5, SULT1C3,
Dscc1, Nt5c1a, Fah, Hpn, Gpr22, NAT6, Patl2, CYP2C18, Gemin5, Nbas, Dnajb4, Adi1, Pikfyve, Gp1ba, Pde3a, Myl9, Mttp, Hck, Kntc1, Ptbp2, Dclre1b, LOC101929469, Hsd17b2, Txnrd3, Pwp1,
Or11h6, Ctns, C16ORF54, Spats2, Rpp30, Scpep1, Tapbp, Mrgpre, Bcl2l12, Mael, Pym1, Mcm8, Nfatc2, Cyp2e1, SERPINB1, Ddx52, Nans, Hacl1, Napepld, Mpnd, Jund, Ostc, Lsm2, Acadsb, Dpm3
